Organism: Xenopus tropicalis
Source: Gene Ontology annotations
Aspect: biological process
Evidence codes: IBA biological aspect of ancestor

Genes annotated directly (1):
- trpm8 (transient receptor potential cation channel, subfamily M, member 8): involved in, IBA

GO term: positive regulation of cold-induced thermogenesis
Any process that activates or increases the frequency, rate or extent of cold-induced thermogenesis.
Identifier: GO:0120162
Parent terms: is a positive regulation of multicellular organismal process; is a regulation of cold-induced thermogenesis
Regulates: positively regulates cold-induced thermogenesis
